Signature: Viral_Llovet06_5genes
Species: Homo sapiens
Database: GeneSigDB
Description: Table 4. Validation of the 5 Genes in an Independent Set of 29 Samples
Tissue: Viral
Study organism: Human
Platform: RT-PCR
Source paper: PMID 17087938, Table41

Genes (5):
GPC3, CDH1, TERT, BIRC5, LYVE1
